Organism: Homo sapiens
Source: Enrichr library Jensen DISEASES
Set type: genes associated with a disease
Resource: http://diseases.jensenlab.org/

Genes (15):
AFF2 ANP32A ATP2B3 ATXN3 CIC GMPR HTT NPDC1 PPP2R2B PQBP1 RAE1 RBM17 U2AF2 UBE2E1 UBQLN4

Gene list: Spinocerebellar ataxia type 1
